Organism: Mus musculus
Source: miEAA, miRWalk GO mature

microRNAs (8):
mmu-miR-301b-3p, mmu-mir-132, mmu-let-7b-5p, mmu-miR-30e-5p, mmu-miR-9-5p, mmu-miR-132-3p, mmu-miR-324-3p, mmu-miR-7b-5p

microRNA set: GO0030371 translation repressor activity
